# DNA replication initiation (GO:0006270)

Organism: Danio rerio
Source: FishEnrichr library GO Biological Process 2018
Set type: genes annotated to a Gene Ontology biological process

Genes (9):
orc5 mcm10 pola2 orc6 orc1 orc4 cdc7 orc3 cdc45
